metal ion binding
Danio rerio, Gene Ontology annotations

Binding to a metal ion.

Identifier: GO:0046872
Synonyms: metal binding
Parent terms: is a cation binding
Child terms with annotated genes: magnesium ion binding (116); calcium ion binding (515); alkali metal ion binding (3); transition metal ion binding (797)
Aspect: molecular function
Further genes annotated only to more specific terms: 1347
Evidence codes: IEA electronic annotation; ISS sequence or structural similarity

Genes annotated directly (2):
- rag1 (recombination activating 1): enables, IEA; ISS
- hmgcll1 (3-hydroxy-3-methylglutaryl-CoA lyase like 1): enables, ISS

Genes annotated directly: enables, IEA (313):
acaca, acacb, aclya, aclyb, alox5a, alox5b.1, alox5b.2, ankfy1, antxr2b, apip, arg1, armc1l, atp7b, b4galt2, b4galt3, b4galt4, b4galt7, birc2, birc6, birc7, bsna, bsnb, cad, cblb, cbll1,
ccs, chn2, cnot4a, cox5ab, cps1, cyb561, cyb561a3b, ddhd1a, ddhd1b, ddhd2, dhx57, dna2, dntt, dpep1, dpep2, dtx2, dtx3lb.2, dtx4b, dus3l, eea1, enpp2, enpp2l, exo1, fah, fgd,
fgd1, fgd4a, fgd4b, fgd5a, fgd5b, fgd6, fyco1a, fyco1b, gna11a, gna11b, gna14a, gna15.1, gna15.3, gna15.4, gnal2, gnaq, gnas, gnat2, gnaz, gnsb, gtf2h3, gtpbp6, haao, hectd1, helz,
herc2, hgs, hltf, hmox1a, hmox1b, hpda, ide, idi1, ilkap, impdh1a, impdh1b, impdh2, itpk1a, jmjd1ca, jmjd1cb, kdm2aa, kdm2ab, kdm2bb, kdm3b, kdm4aa, kdm4ab, kdm5a, kdm5ba, kdm5c, kdm6a,
kdm6al, kdm6ba, kdm6bb, kitb, lap3, lnx2a, lnx2b, mbnl1, mbnl2, mbnl3, mccc1, meltf, metap1, metap1d, metap2a, mgrn1b, mib1, mipepa, mipepb, mkrn1, mkrn4, mocs1, mt2, mtbl, mtg2,
mtmr3, mtmr4, mutyh, nln, nob1, nrd1a, nrd1b, nsfa, nsfb, nt5e, nudt13, nudt15, nudt19, nudt3a, nudt3b, nudt4a, nudt7, nudt8, nudt9, nup42, pan3, parn, parp12a, parp12b, pcloa,
pclob, pcxa, pcxb, pde10a, pde11a, pde11al, pde1a, pde1ca, pde1cb, pde2a, pde3a, pde3b, pde4a, pde4ba, pde4bb, pde4ca, pde4cb, pde4d, pde5aa, pde5ab, pde6a, pde6b, pde7a, pde8a, pde8b,
pde9aa, pde9ab, pde9ac, pdp2, pex2, phlpp1, phlpp2, pikfyve, pitpnm2, pitpnm3, pitrm1, plekhf2, plrdgb, ppm1aa, ppm1ab, ppm1bb, ppm1e, ppm1f, ppm1g, ppm1j, ppm1ka, ppm1kb, ppm1lb, ppm1na, ppp1r10,
pptc7b, prdm12a, prdm1b, prdm1c, rad50, rbm22, rbm26, rbm27, rbsn, rc3h1b, rc3h2, rimkla, riox2, rnf10, rnf157, rnf175, rnf180a, rnf185, rnf20, rnf207b, rnf213a, rnf220b, rnf40, rnf5, rnf8,
rtel1, rufy1, rufy3, sb:cb81, shprh, si:ch211-113e8.11, si:ch211-11n16.2, si:ch211-133n4.9, si:ch211-141o9.10, si:ch211-165i18.2, si:ch211-244b2.4, si:ch73-252i11.1, si:ch73-95l15.5, si:dkey-16m19.1, si:dkey-17e16.9, si:dkey-183n20.15, si:dkey-199f5.8, si:dkey-219c10.4, si:dkey-243k1.3, si:dkey-24l11.2, si:dkey-29p10.4, si:dkey-33c12.4, si:dkey-85k7.10, smap1, sod1,
sod3b, tab1, tdo2a, tdo2b, tfa, tgfbr2a, tgfbr2b, tgfbr2l, thop1, tiparp, toe1, topaz1, toporsb, traf2a, traf2b, traf5, traf6, trim35-13, trim35-30, trim40, trim46a, trim46b, trmt1, trmt44, unk,
unkl, uqcrc2a, wdfy3, wu:fd46g04, xdh, zc3h10, zc3h11a, zc3h12aa, zc3h12ab, zc3h12b, zc3h13, zc3h15, zc3h3, zc3h4, zc3h6, zc3h7ba, zc3h7bb, zfp36l1a, zfp36l2, zfx, zfyve1, zfyve16, zfyve21, zfyve26, zfyve27,
zfyve28, zfyve9a, zfyve9b, zgc:114130, zgc:123010, zgc:152891, zgc:153118, zgc:158445, zgc:162730, zgpat, zmat5, znf711, zrsr2
